TENM4 (Homo sapiens): relations recorded in curated interaction databases

TENM4 interacts with CAND1 (IntAct/BioGRID) [PMID 21145461]; DISC1 (IntAct) [PMID 31413325]; DOCK2 (IntAct/BioGRID) [PMID 32296183]; FBXO6 (BioGRID) [PMID 32409323]; HOXB9 (IntAct/BioGRID) [PMID 32296183]; LCE3D (IntAct/BioGRID) [PMID 32296183]; LGALS4 (IntAct/BioGRID) [PMID 32296183]; PLSCR4 (IntAct/BioGRID) [PMID 32296183]; RHOG (BioGRID) [PMID 31871319]; SHFL (IntAct/BioGRID) [PMID 32296183]; ZNF587 (IntAct/BioGRID) [PMID 32296183]; ZNF696 (IntAct/BioGRID) [PMID 32296183].